Organism: Homo sapiens
Source: Enrichr library Rare Diseases AutoRIF Gene Lists
Set type: genes associated with a disease
Resource: https://amp.pharm.mssm.edu/geneshot/

Genes (10):
- ATP7A (ATPase copper transporting alpha)
- COX10 (cytochrome c oxidase assembly factor heme A:farnesyltransferase COX10)
- COX17 (cytochrome c oxidase copper chaperone COX17)
- NDUFAF1 (NADH:ubiquinone oxidoreductase complex assembly factor 1)
- PGD (phosphogluconate dehydrogenase)
- SCO1 (synthesis of cytochrome C oxidase 1)
- SCO2 (synthesis of cytochrome C oxidase 2)
- SURF1 (SURF1 cytochrome c oxidase assembly factor)
- TAT (tyrosine aminotransferase)
- VARS2 (valyl-tRNA synthetase 2, mitochondrial)

Set: Cardioencephalomyopathy
